# Asb13

Organism: Mus musculus
Source: miEAA, miRTarBase mature

microRNAs (8):
- mmu-miR-466m-3p
- mmu-miR-466l-5p
- mmu-miR-466o-3p
- mmu-miR-466i-5p
- mmu-miR-467f
- mmu-miR-466f-3p
- mmu-miR-466d-5p
- mmu-miR-466k
